Organism: Homo sapiens
Source: Rat Genome Database disease ontology annotations
Evidence codes: IAGP association of genotype and phenotype

Genes annotated directly (3):
- HLA-DQB1 (major histocompatibility complex, class II, DQ beta 1): IAGP PMID:15536412
- HLA-DRB1 (major histocompatibility complex, class II, DR beta 1): IAGP PMID:15536412
- SCN2A (sodium voltage-gated channel alpha subunit 2): IAGP from ClinVar

Disease: latex allergy
An allergic disease that is triggered by latex.
Identifier: DOID:0060532
Synonyms: latex allergies; Latex Hypersensitivities; Latex Hypersensitivity; Natural Rubber Latex Allergy; Rubber Allergies; Rubber Allergy
Parent terms: is a allergic disease
